Compound: Lumefantrine
Species: Homo sapiens
Database: DSigDB
Evidence: text mining of abstracts

Genes named with it (2):
- CDT1 (chromatin licensing and DNA replication factor 1): PMID 24855124, 24189249, 24189249, 22022487, 23272998, 22764293
- LDHA (lactate dehydrogenase A): PMID 20658275, 20070627, 22453057, 23510258, 24100489, 22014157
